Organism: Canis lupus familiaris
Source: Gene Ontology annotations
Aspect: molecular function
Evidence codes: IBA biological aspect of ancestor; IEA electronic annotation

Genes annotated directly (4):
- MYLK2: enables, IBA
- MYOC (myocilin): enables, IEA
- SPATA6 (spermatogenesis associated 6): enables, IEA; IBA
- SPATA6L (spermatogenesis associated 6 like): enables, IEA

Further genes annotated to more specific terms (1):
IQGAP3

GO term: myosin light chain binding
Binding to a light chain of a myosin complex.
Identifier: GO:0032027
Parent terms: is a myosin binding
Child terms with annotated genes: myosin VI light chain binding (1)
